Organism: Homo sapiens
Source: Harmonizome dataset PFOCR Pathway Figure Associations 2024
Set type: pathway
Association: protein-pathway associations extracted from figures in published literature
Measurement: association by literature curation

Genes (7):
- IL1A (interleukin 1 alpha)
- IL1R1 (interleukin 1 receptor type 1)
- IL1R2 (interleukin 1 receptor type 2)
- IL6 (interleukin 6)
- JAK2 (Janus kinase 2)
- TLR4 (toll like receptor 4)
- TRAF6 (TNF receptor associated factor 6)

Gene set: PMC3147278__F3
Cross-talk between TLR4 and IL-1 signaling pathways (Pathway Figure Optical Character Recognition, )
Study: PMC3147278
Link: https://pfocr.wikipathways.org/figures/PMC3147278__F3.html
